Fat-leucocyte
Homo sapiens, Harmonizome dataset Tabula Sapiens Gene-Cell Associations

leucocyte from fat associated with CL_0000738 (Tabula Sapiens)

Set type: cell type
Association: gene-cell type associations by differential expression of gene across cell types
Measurement: gene expression by RNA-seq

Genes (100):
CLIC3, GCHFR, PPP1R12B, HOPX, FTL, FABP4, USP28, HIGD1A, PDHA1, CTSD, LDHB, KIAA1191, SPON2, VSTM2L, AGL, PRDX2, SH3YL1, GNG5, COX7B, BEX4, TYROBP, TIMM8B, NDUFS6, FGR, NPC2,
ENDOG, CTSZ, ATP1B1, UQCR10, FCER1G, HPGD, UGP2, COX5A, ANXA1, ETFB, ZNF738, TUBA1A, NUDT4, TPI1, CTSC, TMEM185A, MRPL41, ACO2, FBXO32, HMGN3, CCL3, NDUFB1, LY9, ISG15, SYTL3,
ECI1, GLRX, ZNF428, MAP9, NDUFB5, SPAG7, NDUFS8, PEBP1, LAMTOR5, RBM38, TSTD1, SOX4, COX6B1, TMEM14B, LTBP4, NDUFA13, FAM107B, NDUFB2, SEPHS2, SLIRP, COX8A, ASAH1, STMN1, HSPB1, LDHA,
KIFAP3, SLC25A3, TPST2, ENO1, GAS7, BCO2, CFH, NDUFA6, COX7C, CYCS, TP53BP1, COX5B, ATP6V1D, NDUFS5, NDUFB9, SLC30A4, MT1X, MYO6, TIMP1, DSTN, UQCRQ, GSTP1, MLF2, HSPA1A, AP1S1
